pancreatic hypoplasia-diabetes-congenital heart disease syndrome
Rattus norvegicus, Rat Genome Database disease ontology annotations

A syndrome characterized by partial pancreatic agenesis, diabetes mellitus, and heart anomalies that has material basis in heterozygous mutation in GATA6 on chromosome 18q11.2.

Identifier: DOID:0111733
Synonyms: congenital pancreatic hypoplasia with diabetes mellitus and congenital heart disease; GATA6-RELATED CONGENITAL HEART DISEASE WITH OR WITHOUT PANCREATIC AGENESIS OR NEONATAL DIABETES; HDCA; heart defects, congenital, and other congenital anomalies; PACHD; pancreatic agenesis and congenital heart defects
Parent terms: is a autosomal dominant disease; is a pancreatic agenesis; is a congenital heart disease; is a syndrome; is a diabetes mellitus
Evidence codes: ISO sequence orthology

Genes annotated directly (1):
- Gata6 (GATA binding protein 6): ISO from OMIM; ISO from ClinVar PMID:19666519
